Kinase: TSSK1B (testis specific serine kinase 1B)
Species: Homo sapiens
Database: KEA3, STRING library
Content: functional partners from STRING

Associated proteins (1273):
A1BG-AS1, AANAT, ABL1, ABL2, ABRA, ABTB1, ACACA, ACACB, ACSL3, ACSL4, ACTL7A, ACTL7B, ACTRT2, ACVR1, ACVR1B, ACVR1C, ACVR2A, ACVR2B, ACVRL1, ADCY10, ADK, AHI1, AIF1, AIF1L, AK2,
AK3, AK4, AK7, AK8, AK9, AKAP14, AKT1, AKT2, AKT3, AKTIP, ALK, AMBRA1, AMHR2, AMN1, ANK1, ANK2, ANK3, ANKAR, ANKDD1A, ANKDD1B, ANKEF1, ANKFY1, ANKHD1, ANKK1, ANKLE1,
ANKMY2, ANKRA2, ANKRD1, ANKRD10, ANKRD16, ANKRD17, ANKRD18A, ANKRD18B, ANKRD2, ANKRD20A1, ANKRD20A2P, ANKRD20A3P, ANKRD20A4P, ANKRD22, ANKRD23, ANKRD24, ANKRD26, ANKRD27, ANKRD28, ANKRD29, ANKRD30A, ANKRD30B, ANKRD30BL, ANKRD35, ANKRD36,
ANKRD36B, ANKRD36C, ANKRD37, ANKRD39, ANKRD42, ANKRD44, ANKRD46, ANKRD49, ANKRD50, ANKRD52, ANKRD53, ANKRD54, ANKRD55, ANKRD6, ANKRD60, ANKRD61, ANKRD62, ANKRD63, ANKRD65, ANKRD66, ANKRD7, ANKRD9, ANKS1A, ANKS1B, ANKS3,
ANKS4B, ANKS6, APPL1, ARAF, ARF1, ARF3, ARF4, ARF5, ARF6, ARHGAP10, ARHGAP26, ARHGAP42, ARL1, ARL10, ARL11, ARL13B, ARL14, ARL15, ARL16, ARL17A, ARL17B, ARL3, ARL4A, ARL4C, ARL4D,
ARL5A, ARL5B, ARL5C, ARL6, ARL8A, ARL8B, ARL9, ARRDC1, ARRDC2, ARRDC3, ARRDC4, ARRDC5, ASB1, ASB10, ASB11, ASB12, ASB13, ASB14, ASB15, ASB16, ASB18, ASB2, ASB3, ASB4, ASB5,
ASB6, ASB7, ASB8, ASB9, ASZ1, ATG4A, ATG4B, ATG4C, ATG4D, ATP10A, ATP10B, ATP10D, ATP11A, ATP11B, ATP11C, ATP2A1, ATP2A2, ATP2A3, ATP2C1, ATP2C2, ATP6V0E1, ATP6V1A, ATP8A1, ATP8A2, ATP8B1,
ATP8B2, ATP8B3, ATP8B4, ATR, AURKA, AURKB, AURKC, AXIN2, AXL, BANK1, BARD1, BCL3, BIRC6, BLK, BLOC1S6, BMPR1A, BMPR1B, BMPR2, BMX, BOLA2, BOLA2B, BOLL, BORA, BRAF, BRDT,
BRSK1, BRSK2, BTK, C1QBP, C5orf47, CAB39, CAB39L, CABP1, CABP2, CABP4, CABP5, CABP7, CABYR, CALB1, CALB2, CALM1, CALM2, CALM3, CALML3, CALML4, CALML5, CALML6, CALN1, CAMK1, CAMK1D,
CAMK1G, CAMK2G, CAMK4, CAMKK1, CAMKK2, CAPZA3, CASKIN1, CASKIN2, CAT, CATIP, CATSPERB, CCDC144A, CCDC185, CCDC63, CCER1, CCIN, CCL1, CCL11, CCL2, CCL3, CCL4, CCL5, CCL7, CCN2, CCN4,
CCNA1, CCNA2, CCNB1, CCNB2, CCNB3, CCNC, CCNE1, CCNE2, CCNF, CCNG1, CCNG2, CCNI, CCNI2, CCNJL, CCNO, CCNP, CCR5, CCT8L2, CDC14A, CDC14B, CDC25A, CDC25B, CDC25C, CDC42, CDC42BPA,
CDC42BPB, CDC42BPG, CDC7, CDK1, CDK10, CDK12, CDK13, CDK14, CDK15, CDK16, CDK17, CDK18, CDK2, CDK20, CDK3, CDK4, CDK5, CDK6, CDK7, CDK8, CDK9, CDKL1, CDKL2, CDKL4, CDKN2A,
CDKN2B, CDKN2C, CDKN2D, CDKN3, CENPB, CEP131, CEP78, CEP97, CETN1, CETN2, CETN3, CFAP299, CFAP410, CFAP52, CHEK1, CHEK2, CHP1, CHP2, CHRAC1, CHUK, CIB1, CIB2, CIB3, CIB4, CIMIP2B,
CIRBP, CIT, CLXN, CNBD2, CNPY4, CNTRL, COL1A1, COL1A2, COL5A2, CPLANE2, CRISP1, CRISP2, CRYBG3, CSK, CSNK1D, CSNK2A1, CSNK2A2, CSNK2A3, CTHRC1, CTTNBP2, CUL2, CUL9, CXCR4, CYCS, DAPK2,
DAPK3, DAZL, DCAF11, DCP1A, DCST1, DEFB126, DGCR2, DGKA, DICER1, DIRAS1, DIRAS2, DIRAS3, DKK2, DMPK, DMRT2, DNAAF1, DNAAF11, DNAAF6, DNAH6, DNAJA1, DNAJA2, DNAJA3, DNAJA4, DNAJC10, DNAJC27,
DNAJC6, DNAL1, DRC3, DRC4, DRC7, DRC8, DROSHA, DSTYK, DUSP1, DUSP10, DUSP12, DUSP13B, DUSP14, DUSP15, DUSP16, DUSP18, DUSP19, DUSP2, DUSP21, DUSP22, DUSP23, DUSP26, DUSP28, DUSP29, DUSP3,
DUSP4, DUSP5, DUSP6, DUSP7, DUSP8, DUSP9, EDF1, EDN1, EFCAB11, EFCAB13, EFCAB3, EFCAB6, EFCAB7, EFCAB9, EFL1, EFS, EIF2AK1, EIF2AK4, EIF4B, EIF4H, EIPR1, ELN, EMC1, EML4, EPHA1,
EPHA10, EPHA2, EPHA3, EPHA4, EPHA5, EPHA6, EPHA7, EPHA8, EPHB1, EPHB2, EPHB3, EPHB4, EPHB6, EPM2A, ERAS, ERN1, ERN2, ESPL1, ESPN, ESPNL, EXOC6, EXOC6B, EXOC7, FAF2, FAM229B,
FANK1, FAU, FBLN2, FBLN5, FBN1, FBXL12, FBXL13, FBXL14, FBXL15, FBXL16, FBXL17, FBXL19, FBXL22, FBXL3, FBXL4, FBXL6, FBXL7, FBXL9P, FBXO39, FBXO42, FEM1A, FEM1B, FEM1C, FER, FES,
FGF7, FGR, FKBP10, FKBP6, FLCN, FN1, FOSL2, FOXA1, FOXA2, FOXA3, FOXL2, FOXN1, FRK, FSIP2, FTMT, FURIN, FYN, GABPB1, GABPB2, GAK, GAPVD1, GAS7, GCK, GEM, GGN,
GK, GLUD1, GLUD2, GPD1, GPD1L, GPHN, GPI, GPN2, GRID2IP, GRTP1, GSC2, GSK3A, GSK3B, GUCA1A, GUCA1B, GUCA1C, H1-7, H6PD, HACE1, HASPIN, HCK, HDAC1, HDAC10, HDAC11, HDAC2,
HDAC3, HDAC4, HDAC5, HDAC6, HDAC7, HDAC8, HDAC9, HDGFL1, HERC2, HIP1, HIP1R, HIPK4, HK1, HK2, HKDC1, HMOX2, HNRNPA0, HNRNPA1, HNRNPA1L2, HNRNPA2B1, HNRNPA3, HNRNPAB, HNRNPC, HNRNPCL1, HNRNPCL2,
HNRNPD, HNRNPDL, HORMAD1, HPCA, HPCAL1, HPCAL4, HPX, HRAS, HSD17B8, HSF1, HSF2, HSF4, HSFX1, HSFX2, HSP90AA1, HSPA2, HSPA4L, HSPA6, HSPA8, HSPB9, HSPE1, HTR2B, HUS1, HUS1B, IGF1R,
IKBKB, IKBKE, IKZF3, IL4, IL6, ILK, ILKAP, IMP4, IMPA1, IMPA2, INSL6, INSR, INSRR, INVS, IQUB, IRAK1, IRAK2, IRAK3, IRAK4, ISG15, ITK, JAK1, JAK2, JAK3, JMJD4,
JUN, KANK1, KANK2, KANK3, KANK4, KCNIP1, KCNIP2, KCNIP3, KCNIP4, KDM2A, KDM2B, KDM7A, KIDINS220, KIF2B, KLHDC1, KLHDC10, KLHDC2, KLHDC9, KLHL10, KRAS, KSR1, KSR2, LAP3, LCK, LGALS4,
LIMK1, LIMK2, LONRF2, LRGUK, LRRC23, LRRC40, LRRC43, LRRC46, LRRC49, LRRC56, LRRC61, LRRC9, LRRCC1, LRRIQ1, LRRIQ3, LRRK1, LRRK2, LTBP4, LTK, LYG1, LYN, MALRD1, MAMDC4, MAP1LC3A, MAP2K1,
MAP2K2, MAP2K3, MAP2K4, MAP2K5, MAP2K6, MAP2K7, MAP3K1, MAP3K10, MAP3K11, MAP3K14, MAP3K19, MAP3K2, MAP3K20, MAP3K21, MAP3K3, MAP3K7, MAP3K8, MAP3K9, MAPK1, MAPK10, MAPK11, MAPK12, MAPK13, MAPK14, MAPK15,
MAPK3, MAPK4, MAPK6, MAPK7, MAPK8, MAPK9, MAPKAPK3, MAPRE1, MAPRE2, MAPRE3, MARK2, MAST1, MAST2, MATK, MCC, MCM2, MCM9, MERTK, MET, MFAP1, MFAP2, MFAP5, MIB1, MIB2, MKI67,
MKNK2, MLKL, MMP2, MNS1, MOK, MORN3, MOS, MPHOSPH8, MRAS, MRPL40, MRPL44, MST1R, MTOR, MTPN, MUSK, MXRA5, MYL1, MYL10, MYL11, MYL12A, MYL12B, MYL2, MYL3, MYL4, MYL5,
MYL6, MYL6B, MYL7, MYL9, MYLK4, MYO3A, MYO3B, NAP1L1, NAP1L2, NAP1L3, NAP1L4, NAP1L5, NAP1L6P, NCALD, NCS1, NEK1, NEK2, NEK3, NEK4, NEK6, NEK7, NFKB1, NFKB2, NFKBIA, NFKBIB,
NFKBID, NFKBIE, NFKBIZ, NFYC, NIM1K, NKPD1, NLRP12, NLRP14, NME7, NME8, NOS3, NOX4, NPC1, NRARP, NRAS, NSUN2, NSUN7, NTRK1, NTRK2, NTRK3, NUDT12, NUP37, OASL, OCM, OCM2,
ODAD1, ODF2, OPHN1, OR11H1, OTOA, OVOL1, OXSR1, PAAF1, PACRG, PAK1, PAK2, PAK3, PAK4, PAPOLB, PAQR8, PASK, PBK, PBX4, PCSK4, PCSK9, PDE5A, PDHA2, PDIK1L, PDP1, PDP2,
PDPK1, PDS5B, PEBP1, PGK2, PHF2, PHF8, PHKG1, PHKG2, PHLPP2, PI4KA, PI4KB, PIDD1, PIK3C2A, PIK3C2B, PIK3C2G, PIK3C3, PIK3CA, PIK3CB, PIK3CD, PIK3CG, PIN4, PIWIL1, PKDCC, PKMYT1, PKN1,
PKN2, PKN3, PLRG1, PNCK, PNPLA6, PNPLA7, POC5, POLH, POLI, POTEH, POU3F3, PP2D1, PPEF1, PPEF2, PPM1A, PPM1B, PPM1D, PPM1E, PPM1F, PPM1G, PPM1K, PPM1L, PPM1N, PPP1CA, PPP1CB,
PPP1CC, PPP1R12A, PPP1R12B, PPP1R12C, PPP1R16A, PPP1R16B, PPP1R2, PPP1R27, PPP1R7, PPP2CA, PPP2CB, PPP2R2A, PPP2R2B, PPP2R2C, PPP2R2D, PPP2R5A, PPP2R5B, PPP2R5C, PPP2R5D, PPP2R5E, PPP3CA, PPP3CB, PPP3CC, PPP3R1, PPP3R2,
PPP4C, PPP5C, PPP5D1P, PPP6C, PPTC7, PRC1, PRDM9, PRDX1, PRDX2, PRDX3, PRDX4, PRKAB1, PRKAB2, PRKACA, PRKACB, PRKACG, PRKAG1, PRKAG2, PRKAG3, PRKAR1A, PRKAR1B, PRKAR2A, PRKAR2B, PRKCD, PRKCE,
PRKCH, PRKCI, PRKCQ, PRKCZ, PRKDC, PRKG1, PRKG2, PRKN, PRKX, PRM2, PRM3, PSKH1, PSKH2, PSMA7, PSMA8, PSMD10, PSMG2, PSORS1C1, PTEN, PTK6, PTK7, PTPDC1, PUDP, PVALB, PXK,
RAB11A, RAB11B, RAB12, RAB14, RAB25, RAB2A, RAB2B, RAB39A, RAB39B, RAB3IL1, RAB3IP, RAB42, RAB4A, RAB4B, RABEPK, RABGEF1, RABL2A, RABL2B, RAC1, RAC2, RAC3, RACK1, RAD1, RAD17, RAD21,
RAD21L1, RAD23A, RAD23B, RAD9A, RAD9B, RAF1, RAI14, RALA, RALB, RALY, RALYL, RAP1A, RAP1B, RAP2A, RAP2B, RAP2C, RASD1, RASD2, RASL10A, RASL10B, RASL11A, RASL11B, RASL12, RBM3, RBM34,
RCBTB2, RCVRN, REC8, REM1, REM2, RERG, RERGL, RFXANK, RHBDL3, RHEB, RHEBL1, RHOA, RHOB, RHOBTB1, RHOBTB2, RHOBTB3, RHOC, RHOD, RHOF, RHOG, RHOH, RHOJ, RHOQ, RHOT1, RHOT2,
RHOU, RHOV, RHOXF1, RIN3, RIPK1, RIPK2, RIPK3, RIPK4, RIT1, RIT2, RNASEL, RND1, RND2, RND3, RNF20, RNF212, RNF25, RNF40, RNF44, ROCK1, ROCK2, ROR1, ROR2, ROS1, RPAP3,
RPL10A, RPS6KB1, RPS6KB2, RPTOR, RRAD, RRAS, RRAS2, RRM2, RRM2B, RSPH1, SBDS, SCGN, SEPTIN12, SEPTIN3, SEPTIN4, SEPTIN7, SEPTIN9, SERPINE2, SFN, SGK1, SGK2, SGK3, SH3PXD2A, SH3PXD2B, SHANK1,
SHANK2, SKP1, SLC25A18, SLC25A22, SLC25A46, SLC2A10, SLC2A12, SLC2A13, SLC2A6, SLC2A8, SLC8B1, SLF1, SLIRP, SMAD3, SMC1B, SMG1, SNCAIP, SNCG, SNRNP70, SNX1, SNX2, SNX24, SNX30, SNX4, SNX7,
SNX8, SOD2, SORD, SOX13, SOX5, SOX6, SPA17, SPACA1, SPACA4, SPAG1, SPATA16, SPATA17, SPATA21, SPEF1, SPIN2A, SPIN2B, SPINK13, SPINK2, SPMAP2, SPO11, SRC, SRMS, SRP19, SRPK1, SRPK2,
SRPK3, SRSF10, SRSF12, SSH1, SSH2, SSH3, STAG3, STAT4, STK16, STK17A, STK17B, STK24, STK25, STK26, STK3, STK31, STK32A, STK32B, STK32C, STK33, STK35, STK38, STK38L, STK39, STK4,
STRA8, STRADA, STRADB, STXBP1, STXBP2, STXBP3, STYX, STYXL1, STYXL2, SURF6, SYCE1, SYCP1, SYK, TAB1, TANC1, TANC2, TBC1D2, TBC1D2B, TBC1D30, TBK1, TBPL1, TCEA3, TDRD6, TEC, TEKT2,
TEKT3, TEN1-CDK3, TESC, TESK1, TESK2, TEX11, TEX14, TEX19, TGFB1, TGFBR1, TGFBR2, THBS1, TKTL2, TNFRSF25, TNKS, TNKS2, TNNC1, TNNC2, TNNI3K, TNP1, TNP2, TNPO3, TNS1, TNS2, TNS3,
TNS4, TONSL, TOP1, TPH1, TPTE, TPTE2, TRA2A, TRA2B, TRAM1L1, TREH, TRIM23, TRIM36, TRIM39, TRIM52, TRIM68, TRIP12, TRNAU1AP, TRPA1, TRRAP, TSKS, TSKU, TSSK4, TTBK1, TTC28, TTLL4,
TUFM, TXK, TXN, TXN2, TXNDC8, TXNIP, TXNRD1, TYK2, TYRO3, UACA, UBASH3A, UBASH3B, UBB, UBBP4, UBC, UBD, UBE2G1, UBL4A, UBL4B, UBN2, UBQLNL, UBR4, ULK1, ULK2, ULK3,
USH1G, USP32, USP6, VAC14, VASH1, VSNL1, WDR13, WDR27, WDR31, WDR38, WDR45, WDR45B, WDR49, WDR5, WDR59, WDR5B, WDR88, WDR90, WEE1, WEE2, WHR1, WNT10B, WNT2, WSB1, WSB2,
XRCC6, XRN1, YES1, YTHDF1, YTHDF2, YTHDF3, YWHAB, YWHAE, YWHAG, YWHAH, YWHAQ, YWHAZ, ZAP70, ZBTB25, ZBTB3, ZCRB1, ZFAND4, ZGLP1, ZMYND12, ZNF761, ZNF813, ZP1, ZRSR2P1
